Relations of Homo sapiens RIDA in curated interaction databases, through Pathway Commons

RIDA interacts with ABHD16A (HPRD) [PMID 14667819]; ACOX1 (IntAct/BioGRID) [PMID 28514442, 33961781]; ALDH4A1 (BioGRID) [PMID 35831314]; BANP (IntAct/BioGRID) [PMID 32296183]; BROX (BioGRID) [PMID 26344197]; CARM1 (IntAct/BioGRID) [PMID 28514442, 33961781]; DEAF1 (IntAct/BioGRID) [PMID 21988832]; FTSJ1 (IntAct) [PMID 17353931]; GFER (BioGRID) [PMID 35831314]; GPI (BioGRID) [PMID 35831314]; HIVEP1 (BioGRID) [PMID 21988832]; HPD (BioGRID) [PMID 21988832]; MAX (BIND) [PMID 12808131]; MDM2 (BioGRID) [PMID 21988832]; MRPL53 (BioGRID) [PMID 22939629]; MSX2 (BioGRID) [PMID 35356984]; MT-CO2 (BioGRID) [PMID 21988832]; MYC (BIND) [PMID 12808131]; MYDGF (BioGRID) [PMID 35831314]; NDUFA7 (BioGRID) [PMID 22939629]; NUDT19 (BioGRID) [PMID 35831314]; OGA (IntAct/BioGRID) [PMID 28514442, 33961781]; PQBP1 (BioGRID) [PMID 22939629]; PRNP (IntAct) [PMID 28671123]; RBMS1 (BioGRID) [PMID 22939629].
RIDA interacts with SCO2 (BioGRID) [PMID 22939629]; SEC14L2 (BioGRID) [PMID 35831314]; SEPTIN9 (BioGRID) [PMID 22939629]; SERPINA5 (BioGRID) [PMID 21988832]; SF3B4 (BioGRID) [PMID 22939629]; SOD2 (BioGRID) [PMID 35831314]; SORD (BioGRID) [PMID 35831314]; SPEN (BioGRID) [PMID 21988832]; SRPRB (BioGRID) [PMID 22939629]; SUGP1 (BioGRID) [PMID 22939629]; TAF1 (BIND) [PMID 12808131]; TMEM176A (BioGRID) [PMID 21988832]; TPI1 (BioGRID) [PMID 26344197, 35831314]; TRAF6 (IntAct) [PMID 17353931]; TRIB3 (BioGRID) [PMID 18276110]; TRIM67 (BioGRID) [PMID 36215168]; UBB (IntAct/BioGRID) [PMID 28514442, 33961781].